Gene list: hsa-miR-455-5p
Species: Homo sapiens
Database: Harmonizome dataset TargetScan Predicted Conserved microRNA Targets
Link: http://www.targetscan.org/cgi-bin/targetscan/vert_70/targetscan.cgi?mirg=hsa-miR-455-5p
Set type: microRNA
Association: target gene-microRNA associations predicted using conserved miRNA seed sequences
Measurement: association by computational motif search

Genes (198):
GDAP2, INTS13, CDC50A, BAZ2B, LYPD3, PLEKHS1, NDUFAF4, ARMCX3, MYLIP, CPEB1, KDR, ADD3, TMEM167A, TTC17, CAPRIN1, KCNJ2, KDSR, JPH2, CACNB4, BRD1, CDH22, PRH2, PTGFRN, PLD1, ARRDC3,
LAYN, WDR45B, TUBB, CELF3, CDK14, PTP4A2, IRF2, RBIS, EPDR1, SRSF7, PTPRJ, NR4A2, CENPP, CAST, PIK3AP1, MOB3C, PARD3, FZD5, TOMM22, GLCE, DCAF5, NLK, ANKRD27, CDK13, PDK2,
ETS1, MAN1A1, TJP1, NCK2, PAPOLG, TSHZ3, SECISBP2L, RANBP3, USP3, LNPK, ZNF292, TAF4, GABARAP, KPNA1, KDM3B, PPP1R12A, DDX3X, GJC1, ARHGEF12, GSG1L, C1orf115, ATP11C, CNOT12, PNRC1, STAG3L4,
TRIM46, RASSF3, DOCK9, SEMA4G, SOCS3, PNISR, LUC7L3, NXPH1, FBXL20, PTPRS, PI15, TRPS1, TNPO1, LRP2, RIN2, PJA2, GABRB2, TLCD5, INPP5K, SOX11, MNMIP1, RAB2A, THSD7A, TPCN1, TRAK2,
KCNC4, GALNT13, RAB18, VCAN, TNRC6B, GLIS3, S1PR1, QKI, RIC3, KANK4, KCTD15, ATP2B3, CASZ1, R3HDM2, PEDS1-UBE2V1, UBE2V1, PHF12, ITGB8, ZNF704, RUNX2, RFX7, TMPRSS11BNL, CPA4, ZFPM2, RNF111,
STK24, CTNND1, INTS6, LIN7A, PLEKHA6, LGALS8, PARVA, NDFIP1, ADNP, SUZ12, CACNA1C, CDKN1B, RC3H1, UBASH3B, RIMS4, MXD1, CPSF7, MFHAS1, KMT2D, TMEM86A, KIF1B, EPN2, UTY, SHC3, PEAK1,
MKNK1, NRIP1, KPNA3, TRIQK, KDM6A, TMEM33, USP47, KIAA1217, RAF1, SAMD12, SAXO6, DLGAP4, YIPF6, CDS2, EPHA5, IPO7, TAOK1, JDP2, STX1B, MTPAP, HCFC2, ZNF516, DGKE, MFAP3L, PLCXD3,
PAG1, FRMPD4, ERBB4, NMT2, UBE2K, PCLO, ZNRF1, SH3PXD2A, DYRK1A, ZFAND5, CPEB4, FBXL7, DNAAF9, KIF3B, LDLRAD4, BEND4, FOXN3, RLIM, PURB, RUNX1T1, KCMF1, FBXO33, RNF44
